substance-related disorder
Homo sapiens, Harmonizome dataset DISEASES Text-mining Gene-Disease Association Evidence Scores

A disease of mental health involving the abuse or dependence on a substance that is ingested in order to produce a high, alter one's senses, or otherwise affect functioning. (Human Disease Ontology, DOID_303)

Set type: disease
Association: gene-disease associations from automated text-mining of biomedical literature
Measurement: association by text-mining

Genes (968):
CHRNA5, DRD2, OPRM1, GABRA2, ADH1B, GGT1, SLC6A4, CHRNA3, ALDH2, TF, CHRNB4, CHRNA4, ADH4, ANKK1, DRD4, CHRNB3, CNR1, ADH7, SLC6A3, CRH, DRD3, PDYN, FGD1, CHRNA6, CYP2E1,
GGT2P, CHRNB2, POMC, DRD1, MAOA, HTR1B, GABBR1, GOT1, GOT2, ADH1A, COMT, BDNF, FOS, OPRD1, CRHR1, OPRK1, CYP2A6, ADH6, CLMP, CHRM2, GABRB1, CHRNA2, NPY, CD4, NPFF,
GABRG1, PNOC, HTR2A, MAOB, CREB1, HTR1A, ADCY2, PENK, TAS2R16, GRIN2B, HTR3B, HTR3A, CCK, DRD5, GRM2, DBI, TTC12, FAAH, GABRA6, TH, NKAIN1, OPRL1, PKNOX2, TPH2, TPH1,
SLC6A2, CHRNA10, KCNJ9, SLC18A2, GABBR2, CCKBR, HCRT, NPS, GABRA1, FOSB, GABRA4, DBH, DSTN, PHF3, GRM5, GRIK3, GRIA1, ALDH1A1, GAL, GABRB2, SLC1A2, MOBP, GHRL, HTR7, SERINC2,
NRXN1, GRIN2A, CORT, FYB1, GRIK1, CCKAR, ALB, NRDC, PCNX1, CHRNA9, NTRK2, BCHE, PLSCR5, FSIP2, IQUB, ANKRD7, OR51L1, TESK2, GRM7, PRL, UNC79, TAS2R38, INTS8, CHRNA7, CAT,
GRM3, CHRNB1, GALR3, UROD, INS, HOMER2, CARTPT, FRMD4A, HYKK, ALPG, ALPP, ALPL, CYP2B6, AR, TAC1, GALR1, TNF, GABRG2, TDO2, BPI, C1QTNF7, MTIF2, HCRTR1, AFP, NRXN3,
AUTS2, DCXR, CBARP, CGA, LEP, KCNJ6, OPN3, TACR1, TRH, IPO11, WASF3, HTR2C, NRCAM, ARRB1, ADRA2A, ADORA1, UCN3, GOLM2, HINT1, HCRTR2, MANEA, KLK3, NPY5R, SOD2, NOL3,
GABRB3, ATP9A, CYP2D7, ACE, KCNMA1, MME, COCH, CYP2D6, CCDC63, F2, SNCA, GAD1, TLR4, OTP, TAP1, NISCH, NR3C1, GPX5, GPX4, ZCRB1, LINC02694, CAMK2G, ARRB2, CHAT, ANKFN1,
CHRFAM7A, GPX1, MAP3K4, FAM53B, UBL3, FTL, FTH1, STARD3NL, ALDH1L2, MGLL, CNOT2, ARC, SRRD, NGF, TKT, CLEC19A, ARID5A, DAD1, FKBP5, CTRC, DTWD2, TMEM108, CRHR2, CMTM8, MPIG6B,
THSD7B, CALM2, CAMK4, PTH, C15orf32, NCALD, OSBPL5, MEGF6, ACAP3, MGP, ADCY7, SLC25A26, MASTL, CRHBP, PTP4A1, AKR7A3, GABRG3, NTS, GRM1, PRSS30P, ADCY8, PRSS1, ALDH1B1, RGS17, SLC35B4,
GLUD2, IL6, CHRND, GRK3, GHSR, IGF1, ERAS, SGCE, CALM3, SULT2A1, UBAP2, CYP3A4, CALM1, ACP4, MIB2, APOBEC3H, CHRNG, CTU2, CD79A, HOMER1, UCN, TAGLN3, NRG1, NPY2R, ASTN1,
PER2, SRD5A1, CSNK1E, CTSB, PRRC2A, ACBD5, MAMSTR, ATP6V0B, ZCCHC14, OR10T2, ARHGAP42, RGMB, ARHGAP10, HFE, CLOCK, MLST8, BSN, TAT, GCC1, STON2, NTSR1, AGPS, EED, IGBP1, DSCAML1,
PVALB, ADCYAP1R1, SPINK1, ABAT, PPIG, KCNG2, HES2, PER1, ARHGEF19, GRIA3, PNPLA3, NDST4, SGIP1, RNASE2, GAD2, ALDH3B2, GOLGB1, ADCY5, MAN1A1, CALCA, SCAP, PECR, MGAM, UTP20, CRP,
PDLIM5, CRY2, SLC1A3, CASP3, SPX, RGS20, ABLIM1, AVP, PPP1R1B, NKAIN2, LILRA1, KMT2A, KLF11, GLRA3, PRLHR, HECTD4, SLC6A9, BGLAP, SLC6A5, GPSM1, DMAP1, GSTM2, GRIK5, SOX3, NPSR1,
LARS1, MARK1, APOBEC3C, CAMK2A, GRM8, MEA1, CAGE1, APOB, MEMO1, CHRNA1, THEMIS, TFCP2, FTO, ALLC, ACHE, SHBG, ADH5, HESX1, CRY1, CPLX4, SNX5, GPR55, BAIAP3, GABRA5, DECR1,
CRIP2, TGFB1, FLVCR2, CREB3, HEXB, DPYSL2, FLNA, EPRS1, APLF, LRRC38, PAM, FAM120B, MAP9, GABRR2, SEC24D, EYS, ARL15, GRIN1, GRIA2, NDUFS4, RGS4, CYP2C19, IL1B, SLCO3A1, PPARGC1B,
BMAL2, SMTNL1, NPY1R, SDHAF3, CPLX3, NRG3, CSMD2, RFX4, DKK2, ACTG1, HBA2, MREG, FBXO3, ANKRD23, GRIN2D, ST3GAL2, GATA4, NCAM1, SYNE1, SPSB1, NR4A2, GSTA3, GSTA2, CDH13, ADRA2C,
GDNF, EPHB1, GSTA4, PPFIA3, UBE3C, NTSR2, MICA, GRID1, FDFT1, GSTA1, MB, DDC, ANAPC1, TBK1, JMJD1C, ALDH9A1, HTR1F, CHRM1, MYDGF, CSMD1, NAP1L4, LVRN, TRDMT1, KARS1, MMP8,
ADCY1, GALR2, DSC3, ADCY3, CAPS2, GSR, FBXO32, ANKRD54, GABRR1, DTNBP1, TNN, OR10R2, GABRP, TAAR1, ALAD, P2RX4, ZNF699, OXT, ABCB1, TNRC6A, SH3BP5, KPNA3, CHRM5, PDCD6IP, DISC1,
PDE10A, MOGS, CALY, IFNL3, ADORA2A, CYP2A13, BICD1, CHM, DNASE2B, COL25A1, CCR5, TP53, RORB, DNM1, PLCL1, GNRH1, LY96, IGSF6, SNRNP70, SIX1, INSC, IFNA1, APOE, CSN1S1, KCNB2,
TLN2, NCK2, OXTR, APOL2, CINP, PTK2, CRLF1, MESD, STXBP1, MAP3K9, TXN2, SERPINB6, ADCY6, CACNA2D1, KCNAB2, PATE1, SYN1, ADCYAP1, SNPH, ACTB, ABCA8, HRAS, PRKG2, NALCN, DUSP8,
KCNT1, ST8SIA6, NDUFB11, TRPV1, MC3R, CREM, NOS2, STXBP5, HP, OXR1, DLL1, HPR, FDX1, GRIN3B, HRH3, NFKB1, MMP2, IPO8, SST, AOX1, GLS2, H6PD, MARS1, RGS19, PARP9,
SH3RF1, NOS1, ALDH3A2, GRM4, GPD1L, APOBEC3A, TRAPPC10, CYP1A2, LPL, CSH1, AHSA1, RNMT, CCL2, SLC23A1, ARF4, ADGRL4, AIM2, PRDM16, GGA3, CIRBP, EPHB2, SYT2, CDNF, VAMP1, CNTN3,
CPLX1, NOCT, NOTO, SLC1A6, FOLH1, DNAJC5, CPLX2, HTR5A, IFI44L, NR1I3, VIPR2, MAPK7, GRK5, CREB3L4, SPATA21, MC5R, TECR, TAC3, KANK1, EIF2AK3, HSPH1, FRS2, APEH, TACR3, CXADR,
PLOD1, NLE1, SEMA3B, NCOR2, PSENEN, EFNB1, NRL, NPR1, GUCY2C, CHST14, CHURC1, MAPK14, CAMK2B, ITGAM, NACC1, ATP5F1A, ADCY4, LAMB1, PLP1, PLCG1, BMAL1, HTN3, SYT1, GRIN3A, RAB3A,
MYOZ2, ADRA1A, MAL2, PRTN3, TCTA, RBPMS, GCNT2, STX8, CCL4L2, AKTIP, CCL4L1, SIX4, GALNT2, AKAP5, MAP6, XYLT2, FAM13A, ADCY10, CTDSP2, GAGE12F, ADCY9, NOVA2, PIGG, FGD4, KDM4C,
NEUROD2, GRIA4, IGLV2-8, SNRNP40, IVD, ANKS1A, PCYT1A, SCP2, LAX1, ANK1, GBE1, FLCN, NTF3, PTPRN2, HYLS1, CYP2C8, GABRE, PATJ, HTR2B, EFNA5, DDX6, LRPAP1, SLC7A11, FGGY, CCDC88A,
SEPTIN6, GLRX2, EGOT, NSF, RGS7, GLDN, SALL2, ACTN1, OCLN, ASPN, SLC27A2, REG1A, TIPARP, TKFC, TFIP11, TIPE2, AVEN, LMO3, CSH2, PHLDA2, CYP2C9, GPT, VRK2, ADAR, SLC19A3,
LIPE, FHL1, KCNQ5, UGT8, APOA2, NLGN4X, DACT3, OTX2, YJU2B, KCNJ12, AKAP9, NOX3, KIN, AKR1C3, APOBEC3B, PMM2, RXRB, HSPB1, PCSK7, PEBP1, ITGAD, RNF19B, RASGRP3, SEMA5A, NPPA,
ACSL4, NKX2-2, UGT1A7, CEL, NAT2, ITGB1, ALDH7A1, PSMD9, CNTN4, UNC13A, SP6, CNTN6, STX10, PPARA, CRCP, TFAP2C, FBXO2, TOR1A, PRKACA, PRDX2, GRIP1, BTC, NME1-NME2, TPT1, PDE6C,
CCR3, UGT1A6, TADA3, SCARB1, MAPK1IP1L, PDCL, SOX2, GYPA, SUCLG2, IRS4, FOXJ2, PC, DNAH8, TJP1, SLC4A11, PRLH, NR4A1, BET1, EGR2, GNE, IL10, NME2, THRSP, KLHL17, PCDH8,
IRF7, HDAC2, ITGB6, ETFA, GRAP2, ATF3, YWHAG, NLGN1, CNTN1, NR2C2, FBXW2, CYP26A1, FTCD, NRGN, VKORC1, MAGEC1, PITX3, PIR, CLDN11, PER3, RECK, TOX3, GDF5, ALCAM, SLC17A5,
NDEL1, HAS1, DYNC1I2, SOCS3, UST, CSNK2A1, SNCB, MAEA, AP1M2, SHC3, IGFBP1, EPHB4, CCL4, SLC4A1, NR1I2, DLG4, CLPTM1L, EGLN2, AP2M1, ADRA1D, HGS, HHIP, GGN, SARS1, ZDHHC23,
ACOT13, EMP1, PDE4A, PTK7, RPIA, PIN1, CXCR2, SIX2, CTSA, NFYA, MFRP, CYTL1, BEST1, SNRPD1, PSMA4, PDE4B, GABARAP, NDUFB9, CNR2, SKI, FOXD3, SLC17A6, TRPC6, MAD2L2, MBP,
FBXO17, HTR1D, APPL1, IL33R, NEUROD1, ORMDL3, EXT1, F2R, KIR2DL4, LYVE1, UNC13B, HEY2, PPBP, MAF, HSP90AA1, ARPP21, FLNB, HOXA1, ARVCF, STX1A, FADS2, CERT1, CFTR, NR1D1, GPANK1,
ROBO4, HBA1, LTBP1, ATM, STX1B, PRAC1, BHLHE22, TLR3, MTOR, FLT1, ACOT7, MRPL49, MEF2C, TCF21, TOX, MAN2A1, SLC4A7, MECP2, POLR2A, PPP4C, THAP1, LRP8, FH, B3GAT2, C3,
CCL5, ERBB4, SAA4, MID2, FOXH1, LATS1, MLXIPL, LPA, LMO1, WWC1, ST3GAL1, AASS, CMAS, TRAF3, TRPA1, GRIK4, HSPA4, LSS, HSPA8, POLI, ALYREF, GAGE12I, SKP1, PLIN3, GPT2,
ENO2, ITGA2, TTK, CKMT2, JUN, UGP2, FBL, SOX10, CNTF, REL, DGAT2, GNB1, DEFB1, SRR, SLC17A7, RPLP0, GRB2, FADD, PPT1, CRYGD, OPA3, RNPEP, PTPRB, TARBP2, ACTN4,
CKMT1B, BIN2, C1QBP, SGTA, DNAJB1, APBB1, SOS1, IGF2BP3, HAMP, CDH4, GNB3, MTUS1, HIP1, CPB1, ELP1, VCP, KLHL21, TET1
